P2X purinoreceptor extracellular domain
Homo sapiens, Harmonizome dataset InterPro Predicted Protein Domain Annotations

Link: https://www.ebi.ac.uk/interpro/entry/IPR027309
Set type: protein domain
Association: protein-protein domain associations by sequence similarity to domain signatures
Measurement: association by computational motif search

Genes (7):
P2RX1, P2RX2, P2RX3, P2RX4, P2RX5, P2RX6, P2RX7
